Organism: Homo sapiens
Source: DSigDB
Evidence: PubChem bioassay activity

Targets (3):
- TDP1 (tyrosyl-DNA phosphodiesterase 1): Potency 5.6027 uM; Potency 9.9631 uM
- MITF (melanocyte inducing transcription factor)
- STK33 (serine/threonine kinase 33)

Compound: TPEN
